Organism: Homo sapiens
Source: ChEA3, ARCHS4 co-expression library
Content: the 300 genes whose expression follows the factor's most closely across public RNA-seq samples

Co-expressed genes (300):
ABCD1P5 CBX3P9 PRKACG FGF6 PMS2 RRM2P2 SERPINA9 OR10J3 RPL6P27 PTENP1 HMGA1P3 DTX1 RPL38 ATP5MC1P3 FTH1P23 FTH1P10 PTCHD3 COX5AP2 DHH IL22RA2 CBX3P4 CXCR5 MOS FGF21 ATF4P4
RPL6P29 NAP1L1 NUCB1 HDAC1P1 CD22 AKR1B1P2 XRCC2 HMGA1P8 PAICS SDF4 MSH4 NAP1L4P3 PEX12P1 DPPA2 CASP12 MAGEB3 RAB1B WNT3A CRIPTO3 MAGEA11 TNFRSF17 ANXA11 WEE1 PIAS2 ABCC12
EFNA2 COX7BP2 MINK1 NAPA RAB5C EPO PHF6 KRT18P3 IFNL3 TLN1 FAM221A RFC3 CNTF SPC25 VDAC1P1 CHEK2 NANOG ZNF850 TMBIM1 SGO2 FOXD3 CHD7 MSH6 ACADVL LAMP1
SUV39H2 ZFP42 H2AX PRDM14 PLEKHM2 TNXA HELLS NASP LRP10 VDAC1P11 MYH9 WDR1 SOCS5P3 CBX3P5 AICDA EEF1GP8 GRINA GML SIRPA RAD51B CEP43 RNH1 CLTB ZNF774 RPS7
RPL5P6 TMEM116 CHPF2 ATP5MC1P5 MYO1C DMC1 PSIP1 MSH2 EHBP1L1 GJC1 KRT18P18 RER1 SINHCAF TPD52L2 NIBAN2 CFL1 CAPZB CD19 TCF7L1 GRP TNN WNT1 P4HB PNPLA6 SALL2
TOP2B DNAJC10 FAM170A FURIN CAMTA2 ZNF793 TLE5 SEC61A1 FUBP1 FANCB TCL1B TFE3 INF2 MGAT1 NIBAN3 FCRL2 CECR2 LMF2 ZYX DFFA ZNF738 LASP1 MAP4K1 FZD3 MDM4
MAD2L1 PSAP TCF4 MS4A1 AP2M1 BCL2 TCL1A CBX3P1 PA2G4P2 ACVR2B GRN ZBTB8B SZRD1 SUN2 PLK4 PLXNB2 WBP2 TMED9 NEIL3 ZNF891 CBX5 SALL4 CCDC122 GNB2 FBXW5
TSPO FGF16 SEMA6A ARID1B THPO CAVIN1 ZNF8 UTF1 LIN28A ISY1-RAB43 NTN3 RRAS TNFRSF1A CHEK1 RPS6KA4 CA5A ZBTB7B PDZPH1P BCAS4 CSRP1 LRRN1 FOSL2 SURF4 IL17RD HSPD1P1
FGF13 RHOC PIP5K1C ZNF431 RPL6P30 SBNO2 CENPB CLPTM1 CRTAP SUMO1 VRTN ARHGDIA TOM1L2 FLOT1 TAGLN2 ZBTB8A H3C10 TBC1D9B RXRA SLC16A1 NUGGC HNRNPA1 IGF2BP1 PMS2P3 FGF22
MMS22L ZIC3 INTU PCDHB1 FLVCR1 EIF4E OGDH IRAG2 PPAT CA14 TFDP2 CNR2 TERF1 POLR2D DNAJC5G OGFR ZNF589 ANXA6 MRPL42 STRBP MGAT4B NFIC ARID2 CTSA ZNF320
PCDHA4 MGLL SOX2 SKA1 TCF23 ESRRA TRIM71 ZDHHC15 PGBD4 ORC4 ZIC2 KIF1C FANCL DPPA4 LAMB4 ZBTB47 CAST MIXL1 HMGB1 LMAN2 CD40 NOMO2 TGOLN2 CCNB3P1 VASH2
TFAP4 LCTL PPP1R12C WNT3 NPFFR1 POLB ELF4 ADAM15 FLII CYB5R3 PXN SRSF3 KIR3DX1 DPP7 CD79B MYDGF CFAP69 KRT18P33 HDLBP ENAH ACTN1 ARPC1B GEMIN6 RND2 SNX29P2

Transcription factor: E2F5 (E2F transcription factor 5)
